Organism: Homo sapiens
Source: Harmonizome dataset GO Biological Process Annotations 2025
Set type: biological process
Association: gene-biological process associations from curated gene annotations
Measurement: association by literature curation

Genes (11):
- SMG6 (SMG6 nonsense mediated mRNA decay factor)
- RAD50 (RAD50 double strand break repair protein)
- ATM (ATM serine/threonine kinase)
- TERF2 (telomeric repeat binding factor 2)
- HNRNPD (heterogeneous nuclear ribonucleoprotein D)
- TNKS2 (tankyrase 2)
- RTEL1 (regulator of telomere elongation helicase 1)
- NABP2 (nucleic acid binding protein 2)
- ARTN (artemin)
- TNKS (tankyrase)
- USP7 (ubiquitin specific peptidase 7)

Gene set: regulation of telomere capping
Link: http://amigo.geneontology.org/amigo/term/GO:1904353
